# HP_SUBDURAL_HEMORRHAGE

Organism: Homo sapiens
Source: MSigDB 2026.2.Hs, Human Phenotype Ontology

Subdural hemorrhage. Hemorrhage occurring between the dura mater and the arachnoid mater. [https://orcid.org/0009-0006-4530-3154]

Members (17):
- MMACHC (metabolism of cobalamin associated C)
- GTPBP2 (GTP binding protein 2)
- GCDH (glutaryl-CoA dehydrogenase)
- ERCC6 (ERCC excision repair 6, chromatin remodeling factor)
- DNM2 (dynamin 2)
- ACTA1 (actin alpha 1, skeletal muscle)
- ERCC8 (ERCC excision repair 8, CSA ubiquitin ligase complex subunit)
- ITGA2B (integrin subunit alpha 2b)
- BICD2 (BICD cargo adaptor 2)
- ZFX (zinc finger protein X-linked)
- SPOUT1 (SPOUT domain containing methyltransferase 1)
- RBM10 (RNA binding motif protein 10)
- FGB (fibrinogen beta chain)
- F8 (coagulation factor VIII)
- FGG (fibrinogen gamma chain)
- STT3A (STT3 oligosaccharyltransferase complex catalytic subunit A)
- FGA (fibrinogen alpha chain)

Exact source: HP:0100309
